Organism: Homo sapiens
Source: Harmonizome dataset DISEASES Text-mining Gene-Disease Association Evidence Scores
Set type: disease
Association: gene-disease associations from automated text-mining of biomedical literature
Measurement: association by text-mining

Genes (14):
- SUOX (sulfite oxidase)
- CCNH (cyclin H)
- TALDO1 (transaldolase 1)
- TRAF3 (TNF receptor associated factor 3)
- GPI (glucose-6-phosphate isomerase)
- PTPN1 (protein tyrosine phosphatase non-receptor type 1)
- CCND3 (cyclin D3)
- GLUL (glutamate-ammonia ligase)
- TF (transferrin)
- SERPINA1 (serpin family A member 1)
- MANBA (mannosidase beta)
- CDK2 (cyclin dependent kinase 2)
- INSR (insulin receptor)
- GCG (glucagon)

Gene list: hereditary fructose intolerance syndrome
